vesicle coat
Macaca mulatta, Gene Ontology annotations

A membrane coat found on a coated vesicle.

Identifier: GO:0030120
Parent terms: is a membrane coat; part of coated vesicle membrane
Child terms with annotated genes: clathrin vesicle coat (31); COPI vesicle coat (13); COPII vesicle coat (13)
Aspect: cellular component
Evidence codes: IEA electronic annotation

Genes annotated directly (2):
- SEC31A (SEC31 homolog A, COPII coat complex component): part of, IEA
- SEC31B (SEC31 homolog B, COPII coat complex component): part of, IEA

Further genes annotated to more specific terms (55):
- A0A5F7ZKL9
- AFTPH (aftiphilin)
- AP1B1 (adaptor related protein complex 1 subunit beta 1)
- AP1G1 (adaptor related protein complex 1 subunit gamma 1)
- AP1G2 (adaptor related protein complex 1 subunit gamma 2)
- AP1M1 (adaptor related protein complex 1 subunit mu 1)
- AP1M2 (adaptor related protein complex 1 subunit mu 2)
- AP1S1 (adaptor related protein complex 1 subunit sigma 1)
- AP1S2 (adaptor related protein complex 1 subunit sigma 2)
- AP1S3 (adaptor related protein complex 1 subunit sigma 3)
- AP2A1 (adaptor related protein complex 2 subunit alpha 1)
- AP2A2 (adaptor related protein complex 2 subunit alpha 2)
- AP2B1 (adaptor related protein complex 2 subunit beta 1)
- AP2M1 (adaptor related protein complex 2 subunit mu 1)
- AP2S1 (adaptor related protein complex 2 subunit sigma 1)
- ARCN1 (archain 1)
- CIDEB (cell death inducing DFFA like effector b)
- CLBA1 (clathrin binding box of aftiphilin containing 1)
- CLINT1 (clathrin interactor 1)
- CLTA (clathrin light chain A)
- CLTB (clathrin light chain B)
- CLTC (clathrin heavy chain)
- CLTCL1 (clathrin heavy chain like 1)
- COPA (COPI coat complex subunit alpha)
- COPB1 (COPI coat complex subunit beta 1)
- COPB2 (COPI coat complex subunit beta 2)
- COPE (COPI coat complex subunit epsilon)
- COPG1 (COPI coat complex subunit gamma 1)
- COPG2 (COPI coat complex subunit gamma 2)
- COPZ1 (COPI coat complex subunit zeta 1)
- COPZ2 (COPI coat complex subunit zeta 2)
- DIPK2A (divergent protein kinase domain 2A)
- ENTHD1 (ENTH domain containing 1)
- EPN1 (epsin 1)
- EPN2 (epsin 2)
- EPN3 (epsin 3)
- EPS15 (epidermal growth factor receptor pathway substrate 15)
- KLHL12 (kelch like family member 12)
- NECAP1 (NECAP endocytosis associated 1)
- NECAP2 (NECAP endocytosis associated 2)
- SAR1A (secretion associated Ras related GTPase 1A)
- SAR1B (secretion associated Ras related GTPase 1B)
- SCYL1 (SCY1 like pseudokinase 1)
- SEC13 (SEC13 homolog, nuclear pore and COPII coat complex component)
- SEC23A (SEC23 homolog A, COPII coat complex component)
- SEC23B (SEC23 homolog B, COPII coat complex component)
- SEC24A (SEC24 homolog A, COPII coat complex component)
- SEC24B (SEC24 homolog B, COPII coat complex component)
- SEC24C (SEC24 homolog C, COPII coat complex component)
- SEC24D (SEC24 homolog D, COPII coat complex component)
- SLC18A3 (solute carrier family 18 member A3)
- STON2 (stonin 2)
- SYNRG (synergin gamma)
- TBC1D5 (TBC1 domain family member 5)
- TMED3 (transmembrane p24 trafficking protein 3)
